# Nail-patella syndrome

Organism: Homo sapiens
Source: Orphanet rare diseases and associated genes

A rare hereditary patellar dysostosis characterized by nail hypoplasia or aplasia, aplastic or hypoplastic patellae, elbow dysplasia, and the presence of iliac horns as well as renal and ocular anomalies.

Associated genes (1):
- LMX1B (LIM homeobox transcription factor 1 beta): disease-causing germline mutation(s), PMID:20301311

Identifier: ORPHA:2614
Parent terms: is a Patellar dysostosis; is a Syndromic nail anomaly; is a Disorder with multisystemic involvement and glomerulopathy; is a Rare disease with glaucoma as a major feature
